Organism: Homo sapiens
Source: DisGeNET, curated associations
Class: Neoplastic Process

Associated genes (10):
- EGFR (epidermal growth factor receptor): score 0.40; CGI; 0 papers
- PIK3CA (phosphatidylinositol-4,5-bisphosphate 3-kinase catalytic subunit alpha): score 0.40; CGI; 0 papers
- PIK3CB (phosphatidylinositol-4,5-bisphosphate 3-kinase catalytic subunit beta): score 0.40; CGI; 0 papers
- TP53 (tumor protein p53): score 0.40; CGI; 0 papers
- ERBB2 (erb-b2 receptor tyrosine kinase 2): score 0.36; CGI; 0 papers
- ERBB3 (erb-b2 receptor tyrosine kinase 3): score 0.36; CGI; 0 papers
- CDC73 (cell division cycle 73): score 0.31; CGI; 0 papers
- CYLD (CYLD lysine 63 deubiquitinase): score 0.30; CGI; 0 papers
- FGFR1 (fibroblast growth factor receptor 1): score 0.30; CGI; 0 papers
- FGFR2 (fibroblast growth factor receptor 2): score 0.30; CGI; 0 papers

Disease: Head and Neck Carcinoma
UMLS: C3887461
